Organism: Mus musculus
Source: miEAA, NPInter mature

microRNAs (6):
mmu-miR-429-3p, mmu-miR-200b-3p, mmu-miR-218-2-3p, mmu-miR-183-3p, mmu-miR-203-3p, mmu-miR-200c-3p

microRNA set: Ppp2ca
